Organism: Arabidopsis thaliana
Source: Gene Ontology annotations
Aspect: biological process
Evidence codes: IDA direct assay; ISS sequence or structural similarity; TAS traceable author statement

Genes annotated directly (3):
- BR6OX2 (brassinosteroid-6-oxidase 2): involved in, IDA PMID:27455172
- FTA (farnesyltransferase A): acts upstream of or within, TAS PMID:11500541 | involved in, ISS
- ERA1 (Prenyltransferase family protein): involved in, ISS

GO term: protein farnesylation
The covalent attachment of a farnesyl group to a protein.
Identifier: GO:0018343
Synonyms: protein amino acid farnesylation
Parent terms: is a protein prenylation
